Organism: Drosophila melanogaster
Source: Alliance of Genome Resources disease annotations
Evidence codes: IEA electronic annotation

Associated genes (2):
- ND-20L (NADH dehydrogenase (ubiquinone) 20 kDa subunit-like): implicated via orthology, IEA based on NDUFS7 (Hsa)
- ND-20 (NADH dehydrogenase (ubiquinone) 20 kDa subunit): implicated, CEC (P{KK110115}unspecified) PMID:38316835 | implicated via orthology, IEA based on NDUFS7 (Hsa)

Disease: nuclear type mitochondrial complex I deficiency 3
A nuclear type mitochondrial complex I deficiency that has material basis in homozygous or compound heterozygous mutation in the NDUFS7 gene on chromosome 19p13.3.
Identifier: DOID:0112093
Synonyms: MC1DN3; NDUFS7-RELATED CONDITION
Parent terms: is a autosomal recessive disease; is a nuclear type mitochondrial complex I deficiency
